Set: REXO4
Species: Homo sapiens
Database: Enrichr library huMAP
Set type: proteins that physically interact with the named protein or belong to its complex
Resource: http://proteincomplexes.org/

Genes (21):
FYTTD1, RRS1, GNL3, TENT4B, RBM28, EBNA1BP2, MYBBP1A, RPL26L1, ZNF771, GZF1, IMP3, NOP16, STAU2, NOP53, DDX27, DDX21, DKC1, PES1, RPF2, DHX30, LYAR
